# GPN1

Organism: Homo sapiens
Source: Harmonizome dataset Pathway Commons Protein-Protein Interactions
Set type: interacting protein
Association: protein-protein associations from low-throughput or high-throughput protein-protein interaction data
Measurement: association by data aggregation

GPN-loop GTPase 1. This gene encodes a guanosine triphosphatase enzyme. The encoded protein may play a role in DNA repair and may function in activation of transcription. Alternatively spliced transcript variants have been described. [provided by RefSeq, Feb 2009] (NCBI Entrez Gene Database, 11321)

Genes (330):
ACACA, ACSL4, ACSS2, ACTA2, ACTB, ACTG1, ACTN1, AGFG1, AGR2, AHCYL1, AHCYL2, AIMP1, ALAD, ALYREF, ANPEP, ANXA11, ANXA2, ANXA7, AP1B1, AP3M1, AP3S1, ARCN1, ARF1, ARFGEF2, ARHGAP1,
ARHGDIB, ARHGEF10, ARK2N, ARMCX3, ARRB1, ASAH1, ATP6V1B2, ATP6V1H, BABAM2, BAG6, BCR, BOP1, BPNT1, BRCA1, BZW1, BZW2, C11orf58, CAND1, CAPG, CAPZA1, CAPZA2, CAPZB, CASP3, CBS, CCDC22,
CCT4, CCT5, CCT6A, CCT8, CD9, CDK19, CES2, CFL1, CLTA, CLTC, CLTCL1, COASY, COG1, COG4, COG6, COPA, COPB1, COPB2, COPG1, COPG2, COPS2, COPS3, COPS4, COPS5, COPS6,
COPS7A, COPS7B, COPS8, COPZ1, CRTAP, CSE1L, CSNK2A1, CSNK2A2, CSNK2B, CTNND1, CUL2, CUL3, CUL4A, CUL4B, CUL5, CYFIP1, DBNL, DCTN2, DDB1, DKC1, DMWD, DNAAF5, DNM2, DRG1, DSTN,
DTYMK, DYNC1H1, ECPAS, EFHD2, EFTUD2, EHD1, EIF3A, EIF3H, ELMO1, ENO1, EPB41L2, ESYT1, EXOC4, EZR, FANCD2, FANCI, FASN, FIG4, FLNA, FLNB, FLNC, FNTB, FUBP1, G6PD, GAPDH,
GDI1, GLMN, GNE, GON7, GPA33, GPN3, HMGB1, HNRNPD, HNRNPH1, HNRNPH2, HNRNPU, HSP90AB1, HSPA8, HSPA9, HSPBP1, HUWE1, ILF3, IPO4, IPO5, IQGAP1, IQGAP2, IQGAP3, IWS1, KDM4A, KIF5B,
KLC4, KNTC1, KPNA2, KPNB1, LAP3, LASP1, LDHA, LGALS4, LTN1, MAP7, MAPK3, MAPK8, MBD2, MED17, MINPP1, MROH1, MSN, MVB12A, MX1, MYCBP2, MYH11, MYH14, MYH9, MYL12B, MYL6,
MYL6B, MYO1B, MYO1C, MYO1E, MYO1F, MYO6, NADSYN1, NAF1, NAP1L1, NCKAP1, NEDD4, NELFE, NHP2, NOP10, NPM1, NTPCR, OGT, OLA1, OSBP, OXSR1, P3H1, PABIR2, PAICS, PCBP1, PCNA,
PDCD6, PDIA3, PDXK, PFKFB2, PFKL, PFKM, PFKP, PHGDH, PHLPP1, PHLPP2, PIH1D1, PIP4K2C, PKM, PLA2G4A, PLCD3, PLEK2, PLIN3, PLS1, POLR2A, POLR2B, POLR2G, POLR2I, POLR2J, POLR3A, POLR3B,
POLR3E, PPIA, PPIB, PPME1, PPP1R9A, PPP1R9B, PPP2R1A, PRDX1, PRKCA, PRKDC, PRPS2, PSME3, PTER, PUF60, PYGB, RAB10, RAB11A, RAB11B, RAB5B, RAB5C, RAB7A, RAC1, RAC2, RACK1, RAD51AP1,
RAN, RCC2, RPAP1, RPAP2, RPAP3, RSU1, RUVBL1, SCP2, SEC23A, SEPTIN2, SEPTIN7, SEPTIN9, SERBP1, SERPINB1, SERPINB6, SET, SGTA, SHQ1, SMG1, SNX2, SOX2, SPTAN1, SPTBN1, SRP14, SRP68,
SRP72, ST13P4, STARD10, STAT1, STAT3, STK11, STRN3, SUPT16H, SUPT6H, SURF2, TAGLN2, TALDO1, TARBP1, TCOF1, TCP1, TKFC, TLN1, TMPO, TNPO1, TP53, TP53I3, TPM3, TPT1, TRIM28, TRMT11,
TTC39B, UBA1, UBC, UBE2O, UBQLN1, UBR5, UBXN1, UNC45A, URI1, USP1, USP12, VAC14, VPS35, VSNL1, WDR11, WDR20, WDR48, WDR70, WRN, XPA, XPO1, XPO5, XPO7, XPOT, YLPM1,
ZBED1, ZBTB2, ZBTB33, ZNF639, ZW10

Link: http://www.ncbi.nlm.nih.gov/gene/11321
